Factor: IRF4 (interferon regulatory factor 4) (part 7 of 7)
Species: Homo sapiens
Database: GTRD 20.06
Method: at least one ChIP-seq meta-cluster of the factor in the promoter, -1000 to +100 bp from the transcription start site

Bound genes, continued:
SPAG4, SPAG5, SPAG6, SPAG7, SPAG8, SPAG9, SPART, SPART-AS1, SPAST, SPATA1, SPATA12, SPATA13, SPATA13-AS1, SPATA17, SPATA2, SPATA20, SPATA24, SPATA2L, SPATA33, SPATA4, SPATA41, SPATA6, SPATA6L, SPATA7, SPATC1,
SPATC1L, SPATS2, SPATS2L, SPC24, SPC25, SPCS1, SPCS2, SPCS3, SPCS3-AS1, SPDL1, SPDYA, SPECC1, SPECC1-DT, SPECC1L, SPECC1L-ADORA2A, SPEF1, SPEF2, SPEG, SPEN, SPEN-AS1, SPESP1, SPG11, SPG21, SPHK1, SPHK2,
SPI1, SPIB, SPICE1, SPIDR, SPIN1, SPIN2B, SPIN2P1, SPIN3, SPIN4, SPINDOC, SPINK2, SPINK5, SPINT2, SPIRE1, SPIRE2, SPMIP1, SPMIP4, SPMIP6, SPMIP8, SPN, SPNS1, SPNS2, SPNS3, SPOCD1, SPOCK1,
SPOCK3, SPON2, SPOP, SPOUT1, SPP1, SPPL2A, SPPL2B, SPPL3, SPRED1, SPRED2, SPRING1, SPRR2A, SPRTN, SPRY1, SPRY2, SPRY4, SPRYD3, SPRYD4, SPRYD7, SPSB1, SPSB3, SPTA1, SPTAN1, SPTB, SPTBN1,
SPTBN4, SPTBN5, SPTLC1, SPTLC2, SPTLC3, SPTSSB, SPTY2D1, SPX, SQLE, SQLE-DT, SQOR, SQSTM1, SRA1, SRBD1, SRC, SRCAP, SRCAP-AS1, SRCIN1, SRD5A1, SRD5A3, SRD5A3-AS1, SREBF1, SREBF2, SREK1, SREK1IP1,
SRF, SRFBP1, SRGAP1, SRGAP2, SRGAP2B, SRGAP3, SRGN, SRI, SRM, SRP14, SRP14-DT, SRP19, SRP54, SRP68, SRP72, SRP72P2, SRP9, SRPK1, SRPK2, SRPRA, SRPRB, SRR, SRRD, SRRM1, SRRM1P1,
SRRM2, SRRM2-AS1, SRRM3, SRRM5, SRRT, SRSF1, SRSF10, SRSF11, SRSF2, SRSF3, SRSF4, SRSF5, SRSF7, SRSF8, SRSF9, SRXN1, SS18, SS18L1, SS18L2, SSB, SSBP1, SSBP2, SSBP3, SSBP4, SSC4D,
SSH1, SSH2, SSNA1, SSPN, SSR1, SSR2, SSR3, SSR4, SSR4P1, SSRP1, SSTR2, SSTR5-AS1, SSU72, SSU72-AS1, SSUH2, SSX2IP, ST13, ST20, ST20-MTHFS, ST3GAL1, ST3GAL2, ST3GAL4, ST3GAL5, ST3GAL6, ST6GAL1,
ST6GALNAC2, ST6GALNAC3, ST6GALNAC4, ST6GALNAC6, ST7-AS1, ST7-OT4, ST7L, ST8SIA1, ST8SIA4, ST8SIA6, STAC, STAG1, STAG1-DT, STAG2, STAG3, STAG3L3, STAG3L4, STAG3L5P, STAM, STAM-DT, STAM2, STAMBP, STAMBPL1, STAP1, STAP2,
STAR, STARD10, STARD13, STARD3, STARD3NL, STARD4, STARD5, STARD6, STARD7, STARD8, STARD9, STAT1, STAT2, STAT3, STAT4, STAT4-AS1, STAT5A, STAT5B, STAT6, STAU1, STAU2, STBD1, STC1, STC2, STEAP1,
STEAP1B-AS1, STEEP1, STIL, STIM1, STIM1-AS1, STIM2, STIM2-AS1, STIMATE, STIMATE-MUSTN1, STING1, STIP1, STK10, STK11, STK11IP, STK16, STK17A, STK17B, STK24, STK25, STK26, STK3, STK31, STK32B, STK32C, STK33,
STK35, STK36, STK38, STK38L, STK4, STK4-DT, STK40, STKLD1, STMN1, STMN3, STMP1, STN1, STOM, STOML1, STOML2, STON2, STOX1, STPG1, STPG2, STPG4, STRA6, STRADA, STRADB, STRAP, STRBP,
STRIP1, STRIP2, STRN, STRN3, STRN4, STSP1, STT3A, STT3A-AS1, STT3B, STUB1, STUB1-DT, STUM, STX10, STX11, STX12, STX16, STX16-NPEPL1, STX18, STX18-AS1, STX1A, STX1B, STX2, STX3, STX4, STX5,
STX5-DT, STX6, STX7, STX8, STXBP1, STXBP2, STXBP3, STXBP4, STXBP5, STXBP5-AS1, STXBP5L, STYK1, STYX, STYXL1, SUB1, SUCLA2, SUCLA2-AS1, SUCLG1, SUCLG2-DT, SUCO, SUDS3, SUFU, SUGCT, SUGP1, SUGP2,
SUGT1, SUGT1-DT, SUGT1P1, SUGT1P3, SUGT1P4-STRA6LP, SUGT1P4-STRA6LP-CCDC180, SULF1, SULF2, SULT1A1, SULT1B1, SULT2B1, SULT6B1, SUMF2, SUMO1, SUMO2, SUMO3, SUN1, SUN2, SUN5, SUOX, SUPT16H, SUPT20H, SUPT3H, SUPT4H1, SUPT5H,
SUPT6H, SUPT7L, SUPV3L1, SURF4, SURF6, SUSD1, SUSD3, SUSD4, SUSD6, SUV39H1, SUV39H2, SUZ12, SV2B, SV2C, SVBP, SVIL, SVIL-AS1, SVIP, SVOP, SVOPL, SWAP70, SWSAP1, SWT1, SYAP1, SYBU,
SYCE2, SYCE3, SYCP2, SYCP2L, SYDE2, SYF2, SYK, SYMPK, SYN1, SYN3, SYNCRIP, SYNDIG1L, SYNE1, SYNE1-AS1, SYNE2, SYNE3-AS1, SYNGAP1, SYNGR2, SYNGR3, SYNGR4, SYNJ1, SYNJ2, SYNJ2BP, SYNJ2BP-COX16, SYNM,
SYNPO, SYNPO2, SYNPO2L, SYNPO2L-AS1, SYNPR, SYNRG, SYP, SYPL1, SYS1, SYS1-DBNDD2, SYSRN, SYT1, SYT10, SYT11, SYT14, SYT17, SYT5, SYT7, SYT8, SYT9, SYT9-AS1, SYTL1, SYTL2, SYTL3, SYVN1,
SZRD1, SZT2, TAB1, TAB2, TAB3, TAC1, TACC1, TACC3, TACO1, TACR1, TACR2, TACSTD2, TADA1, TADA2A, TADA2B, TADA3, TAF1, TAF10, TAF11, TAF12, TAF13, TAF13P2, TAF15, TAF1A, TAF1A-AS1,
TAF1B, TAF1C, TAF1D, TAF2, TAF3, TAF4, TAF4B, TAF5, TAF5L, TAF6, TAF6L, TAF7, TAF8, TAF9, TAF9B, TAFA2, TAFA5, TAFAZZIN, TAGAP, TAGAP-AS1, TAGLN2, TAL1, TALDO1, TAMALIN, TAMM41,
TANGO2, TANGO6, TANK, TAOK1, TAOK2, TAOK3, TAP1, TAP2, TAPBP, TAPBPL, TAPT1, TAPT1-AS1, TARBP1, TARBP2, TARDBP, TARID, TARS1, TARS2, TARS3, TAS1R1, TAS2R2, TAS2R62P, TASL, TASOR, TASOR2,
TASP1, TAT-AS1, TATDN1, TATDN1P1, TATDN2, TATDN3, TAX1BP1, TAX1BP1-AS1, TAX1BP3, TBC1D1, TBC1D10A, TBC1D10B, TBC1D10C, TBC1D12, TBC1D13, TBC1D14, TBC1D15, TBC1D16, TBC1D17, TBC1D19, TBC1D2, TBC1D20, TBC1D22A, TBC1D22B, TBC1D23,
TBC1D24, TBC1D25, TBC1D2B, TBC1D30, TBC1D31, TBC1D32, TBC1D3P7, TBC1D4, TBC1D5, TBC1D8, TBC1D8-AS1, TBC1D8B, TBC1D9, TBC1D9B, TBCA, TBCB, TBCC, TBCCD1, TBCD, TBCEL, TBCK, TBILA, TBK1, TBKBP1, TBL1X,
TBL1XR1, TBL2, TBL3, TBP, TBPL1, TBX1, TBX10, TBX2, TBX21, TBX6, TBXAS1, TC2N, TCAF1, TCAF2, TCAIM, TCAM1P, TCEA1, TCEA2, TCEAL8, TCEAL9, TCEANC, TCEANC2, TCERG1, TCF12, TCF19,
TCF20, TCF24, TCF25, TCF3, TCF4, TCF7, TCF7L1, TCF7L2, TCFL5, TCHP, TCIRG1, TCL1A, TCN2, TCOF1, TCP1, TCP11, TCP11L1, TCP11L2, TCTA, TCTN1, TCTN3, TDG, TDH, TDH-AS1, TDO2,
TDP1, TDP2, TDRD10, TDRD12, TDRD3, TDRD7, TDRKH, TDRKH-AS1, TEAD1, TEAD3, TEAD4, TEC, TECPR1, TECPR2, TECR, TEDC1, TEDC2, TEDC2-AS1, TEF, TEFM, TELO2, Telomerase-vert, TEMN3-AS1, TEN1, TEN1-CDK3,
TENM3, TENM4, TENT2, TENT4A, TENT4B, TENT5A, TENT5C, TENT5C-DT, TEP1, TEPSIN, TERC, TERF1, TERF2, TES, TESC, TESK1, TESK2, TESMIN, TESPA1, TET1, TET2, TET3, TEX10, TEX14, TEX19,
TEX2, TEX22, TEX261, TEX264, TEX30, TEX38, TEX47, TEX48, TEX53, TEX54, TEX55, TEX9, TFAM, TFAP2A, TFAP2C, TFAP2E-AS1, TFAP4, TFB1M, TFB2M, TFCP2, TFDP1, TFDP2, TFE3, TFEB, TFEC,
TFF1, TFG, TFIP11, TFIP11-DT, TFPI2, TFPT, TFR2, TFRC, TG, TGDS, TGFA, TGFB1, TGFB1I1, TGFB2, TGFB3, TGFBR1, TGFBR2, TGFBR3, TGFBRAP1, TGIF1, TGIF2, TGIF2-RAB5IF, TGM2, TGM5, TGM7,
TGOLN2, TGS1, TH2LCRR, THADA, THAP1, THAP10, THAP11, THAP12, THAP2, THAP3, THAP4, THAP5, THAP6, THAP7, THAP7-AS1, THAP8, THAP9, THAP9-AS1, THBD, THBS1, THBS3, THBS3-AS1, THBS4, THBS4-AS1, THEM4,
THEM6, THEMIS, THG1L, THNSL1, THNSL2, THOC1, THOC2, THOC3, THOC5, THOC6, THOC7, THOP1, THRA, THRAP3, THRB, THSD4, THTPA, THUMPD1, THUMPD2, THUMPD3, THUMPD3-AS1, THY1, THYN1, TIA1, TIAL1,
TIAM1, TIAM1-AS1, TICAM1, TICAM2, TICRR, TIFA, TIFAB, TIGAR, TIGD1, TIGD2, TIGD4, TIGD5, TIGD6, TIGD7, TIGIT, TIMCC, TIMELESS, TIMM10, TIMM10B, TIMM13, TIMM17A, TIMM17B, TIMM21, TIMM22, TIMM23,
TIMM23B, TIMM29, TIMM44, TIMM50, TIMM8A, TIMM8B, TIMM9, TIMMDC1, TIMP1, TIMP2, TINF2, TIPARP, TIPE1, TIPE2, TIPIN, TIPRL, TIRAP, TIRAP-AS1, TJAP1, TJP1, TJP2, TJP3, TK1, TK2, TKFC,
TKT, TLCD1, TLCD3A, TLCD3B, TLCD4, TLCD4-RWDD3, TLCD5, TLDC2, TLE1, TLE1-DT, TLE3, TLE4, TLE5, TLE6, TLK1, TLK2, TLL2, TLN1, TLN2, TLNRD1, TLR1, TLR10, TLR3, TLR4, TLR5,
TLR6, TLR7, TLR9, TLX2, TM2D1, TM2D2, TM2D3, TM4SF19-AS1, TM7SF2, TM7SF3, TM9SF1, TM9SF2, TM9SF3, TM9SF4, TMA16, TMA7, TMA7B, TMBIM1, TMBIM4, TMBIM6, TMC4, TMC6, TMC8, TMCC1, TMCC1-DT,
TMCC2, TMCO1, TMCO4, TMCO6, TMED1, TMED10, TMED2, TMED5, TMED7, TMED7-TICAM2, TMED8, TMED9, TMEFF1, TMEFF2, TMEM101, TMEM102, TMEM105, TMEM106A, TMEM106B, TMEM106C, TMEM107, TMEM108, TMEM109, TMEM109-DT, TMEM11,
TMEM11-DT, TMEM114, TMEM115, TMEM116, TMEM117, TMEM120A, TMEM120B, TMEM121, TMEM121B, TMEM123, TMEM123-DT, TMEM126A, TMEM126B, TMEM127, TMEM128, TMEM129, TMEM130, TMEM131, TMEM131L, TMEM132A, TMEM132B, TMEM132E-DT, TMEM134, TMEM135, TMEM138,
TMEM140, TMEM141, TMEM143, TMEM144, TMEM145, TMEM147, TMEM147-AS1, TMEM14A, TMEM14B, TMEM14B-DT, TMEM14C, TMEM150A, TMEM150B, TMEM154, TMEM156, TMEM160, TMEM161A, TMEM161B, TMEM161B-DT, TMEM164, TMEM165, TMEM167A, TMEM167B, TMEM168, TMEM169,
TMEM170A, TMEM175, TMEM177, TMEM178B, TMEM179B, TMEM18, TMEM18-DT, TMEM182, TMEM183A, TMEM184B, TMEM184C, TMEM185A, TMEM185B, TMEM186, TMEM187, TMEM191A, TMEM192, TMEM198, TMEM198B, TMEM200A, TMEM201, TMEM203, TMEM205, TMEM207, TMEM208,
TMEM209, TMEM214, TMEM216, TMEM217, TMEM218, TMEM219, TMEM220, TMEM221, TMEM222, TMEM223, TMEM229B, TMEM230, TMEM231, TMEM232, TMEM234, TMEM237, TMEM238, TMEM242, TMEM243, TMEM244, TMEM245, TMEM248, TMEM25, TMEM250, TMEM253,
TMEM254, TMEM255B, TMEM256, TMEM259, TMEM26-AS1, TMEM260, TMEM263, TMEM263-DT, TMEM266, TMEM266-AS1, TMEM267, TMEM268, TMEM272, TMEM273, TMEM274P, TMEM277P, TMEM30A-DT, TMEM33, TMEM35B, TMEM37, TMEM38A, TMEM38B, TMEM39A, TMEM39B, TMEM41A,
TMEM41B, TMEM42, TMEM43, TMEM44, TMEM45A, TMEM50A, TMEM50B, TMEM51, TMEM51-AS1, TMEM52, TMEM53, TMEM54, TMEM59, TMEM60, TMEM62, TMEM63A, TMEM63B, TMEM63C, TMEM64, TMEM65, TMEM67, TMEM68, TMEM69, TMEM70, TMEM71,
TMEM74, TMEM74B, TMEM78, TMEM79, TMEM82, TMEM86A, TMEM87A, TMEM87B, TMEM8B, TMEM9, TMEM91, TMEM92, TMEM92-AS1, TMEM94, TMEM97, TMEM9B, TMF1, TMIGD3, TMLHE, TMOD1, TMOD2, TMOD3, TMPO, TMPO-AS1, TMPOP2,
TMPPE, TMPRSS15, TMPRSS3, TMPRSS6, TMPRSS7, TMSB10, TMSB15B, TMSB4X, TMSB4XP4, TMT1A, TMT1B, TMTC1, TMTC2, TMTC3, TMTC4, TMUB1, TMUB2, TMX1, TMX2, TMX2-CTNND1, TMX3, TMX4, TNC, TNF, TNFAIP1,
TNFAIP2, TNFAIP3, TNFAIP8, TNFRSF10A, TNFRSF10A-DT, TNFRSF10B, TNFRSF10C, TNFRSF10D, TNFRSF11A, TNFRSF12A, TNFRSF14, TNFRSF17, TNFRSF19, TNFRSF1A, TNFRSF1B, TNFRSF21, TNFRSF8, TNFRSF9, TNFSF10, TNFSF11, TNFSF13, TNFSF13B, TNFSF14, TNFSF15, TNFSF4,
TNFSF8, TNFSF9, TNIK, TNIP1, TNIP2, TNIP3, TNK1, TNK2, TNKS, TNKS2, TNKS2-DT, TNNC2, TNNI2, TNNI3, TNNT1, TNNT2, TNPO1, TNPO2, TNPO3, TNRC18, TNRC6A, TNRC6B, TNRC6C, TNRC6C-AS1, TNS2,
TNS2-AS1, TNS3, TNS4, TOB1, TOB1-AS1, TOB2, TOE1, TOGARAM1, TOLLIP, TOLLIP-DT, TOM1, TOM1L2, TOMM20, TOMM20L, TOMM22, TOMM34, TOMM40, TOMM40L, TOMM5, TOMM6, TOMM7, TOMM70, TONSL, TOP1, TOP1MT,
TOP2A, TOP2B, TOP3A, TOP3B, TOP6BL, TOPBP1, TOPORS, TOR1A, TOR1AIP1, TOR1AIP2, TOR1B, TOR2A, TOR3A, TOR4A, TOX, TOX-DT, TOX2, TOX4, TP53, TP53BP1, TP53BP2, TP53I11, TP53I13, TP53I3, TP53INP1,
TP53INP2, TP53RK, TP53TG1, TP53TG5, TP63, TP73, TPBG, TPCN1, TPD52, TPD52L1, TPD52L2, TPGS1, TPGS2, TPH2, TPI1, TPI1P2, TPK1, TPM1, TPM3, TPM3P9, TPM4, TPP1, TPP2, TPPP, TPR,
TPRA1, TPRG1, TPRG1L, TPRKB, TPRN, TPRX1, TPST1, TPST2, TPT1, TPTE2-AS1, TRA2A, TRA2B, TRABD, TRABD-AS1, TRABD2B, TRAC, TRADD, TRAF1, TRAF2, TRAF3, TRAF3IP2, TRAF3IP2-AS1, TRAF3IP3, TRAF4, TRAF5,
TRAF6, TRAF7, TRAIP, TRAJ11, TRAJ12, TRAJ16, TRAJ20, TRAJ21, TRAJ26, TRAJ27, TRAJ28, TRAJ31, TRAJ32, TRAJ33, TRAJ34, TRAJ37, TRAJ39, TRAJ41, TRAJ42, TRAJ47, TRAJ49, TRAJ50, TRAJ7, TRAJ9, TRAK1,
TRAK2, TRAM1, TRAM2, TRAM2-AS1, TRANK1, TRAP1, TRAPPC1, TRAPPC10, TRAPPC11, TRAPPC12, TRAPPC13, TRAPPC14, TRAPPC2, TRAPPC2B, TRAPPC2L, TRAPPC3, TRAPPC3L, TRAPPC4, TRAPPC5, TRAPPC6A, TRAPPC6B, TRAPPC8, TRAPPC9, TRAT1, TRAV12-2,
TRAV13-1, TRAV13-2, TRAV14DV4, TRAV17, TRAV18, TRAV2, TRAV21, TRAV22, TRAV26-1, TRAV26-2, TRAV3, TRAV35, TRAV36DV7, TRAV40, TRAV41, TRAV5, TRAV6, TRAV8-2, TRAV8-3, TRAV8-4, TRAV8-6, TRAV9-2, TRBC1, TRBC2, TRBD1,
TRBJ1-1, TRBJ1-2, TRBJ1-3, TRBJ1-4, TRBJ1-5, TRBV12-2, TRBV13, TRBV14, TRBV20-1, TRBV20OR9-2, TRBV27, TRBV29-1, TRBV5-1, TRBV7-3, TRBV8-1, TRBV9, TRBVB, TRCR1, TRDJ3, TRDMT1, TREML2, TRERF1, TREX1, TREX2, TRG-AS1,
TRGC2, TRGV1, TRGV2, TRGV3, TRGV4, TRGV5, TRGV5P, TRGV7, TRGV9, TRGVB, TRIAP1, TRIB1, TRIB2, TRIB3, TRIM11, TRIM13, TRIM15, TRIM16, TRIM16L, TRIM17, TRIM2, TRIM21, TRIM22, TRIM23, TRIM24,
TRIM25, TRIM26, TRIM27, TRIM28, TRIM3, TRIM31, TRIM32, TRIM33, TRIM34, TRIM35, TRIM36, TRIM37, TRIM38, TRIM39, TRIM4, TRIM40, TRIM41, TRIM44, TRIM45, TRIM46, TRIM47, TRIM5, TRIM52, TRIM56, TRIM59,
TRIM59-IFT80, TRIM60P16, TRIM61, TRIM62, TRIM65, TRIM67, TRIM68, TRIM69, TRIM7, TRIM71, TRIM8, TRIM9, TRIO, TRIOBP, TRIP10, TRIP11, TRIP12, TRIP13, TRIP4, TRIP6, TRIQK, TRIR, TRIT1, TRMO, TRMT1,
TRMT10A, TRMT10B, TRMT10C, TRMT11, TRMT112, TRMT112P2, TRMT13, TRMT1L, TRMT2A, TRMT44, TRMT5, TRMT6, TRMT61A, TRMT61B, TRMT9B, TRMU, TRNAU1AP, TRNP1, TRNT1, TRO, TROAP, TRPC1, TRPC2, TRPC3, TRPC4AP,
TRPC6P5, TRPC6P9, TRPC7, TRPM1, TRPM2, TRPM3, TRPM7, TRPM8, TRPS1, TRPT1, TRPV2, TRPV3, TRPV5, TRRAP, TRUB1, TRUB2, TSACC, TSC1, TSC2, TSC22D1, TSC22D1-AS1, TSC22D2, TSC22D3, TSC22D4, TSEN15,
TSEN2, TSEN34, TSEN54, TSFM, TSG101, TSGA10, TSHR, TSHZ1, TSHZ2, TSKU, TSKU-AS1, TSLIG1, TSLIG2, TSLIG3B, TSLIG3C, TSLP, TSN, TSNARE1, TSNAX, TSNAX-DISC1, TSNAX-DT, TSNAXIP1, TSPAN1, TSPAN10, TSPAN12,
TSPAN13, TSPAN14, TSPAN15, TSPAN18, TSPAN19, TSPAN3, TSPAN31, TSPAN32, TSPAN33, TSPAN4, TSPAN5, TSPAN6, TSPAN9, TSPEAR-AS1, TSPO, TSPOAP1, TSPOAP1-AS1, TSPYL1, TSPYL2, TSPYL4, TSPYL5, TSR1, TSR2, TSR3, TSSC4,
TSSK3, TSSK6, TST, TSTD1, TSTD2, TSTD3, TTBK1, TTBK2, TTC1, TTC12, TTC12-DT, TTC13, TTC14, TTC14-DT, TTC16, TTC17, TTC19, TTC21A, TTC21B, TTC22, TTC23, TTC23L, TTC23L-AS1, TTC24, TTC27,
TTC28-AS1, TTC3, TTC31, TTC32, TTC33, TTC34, TTC36-AS1, TTC38, TTC39A, TTC39B, TTC39C, TTC39C-AS1, TTC39DP, TTC4, TTC41P, TTC5, TTC6, TTC7A, TTC7B, TTC8, TTC9, TTC9-DT, TTC9C, TTF1, TTF2,
TTI1, TTI2, TTK, TTL, TTLL1, TTLL11, TTLL12, TTLL13, TTLL3, TTLL4, TTLL5, TTLL6, TTLL7, TTLL9, TTPAL, TTTY14, TTYH1, TTYH2, TTYH3, TUBA1A, TUBA1B, TUBA1C, TUBA3FP, TUBA4A, TUBA4B,
TUBAP14, TUBB, TUBB2A, TUBB4A, TUBB4B, TUBB6, TUBB8, TUBB8P1, TUBD1, TUBE1, TUBG1, TUBG2, TUBGCP2, TUBGCP3, TUBGCP4, TUBGCP5, TUBGCP6, TUFM, TUFT1, TUG1, TULP3, TULP4, TUSC1, TUSC2, TUT1,
TUT4, TUT7, TVP23A, TVP23B, TWF1, TWF2, TWF2-DT, TWIST1, TWNK, TWSG1, TWSG1-DT, TXLNA, TXLNB, TXLNG, TXN, TXN2, TXNDC11, TXNDC12, TXNDC15, TXNDC16, TXNDC17, TXNDC5, TXNDC9, TXNIP, TXNL1,
TXNL4A, TXNL4B, TXNRD1, TXNRD2, TYK2, TYMP, TYMS, TYRO3, TYSND1, TYW1, TYW1B, TYW2, TYW3, TYW5, TZMP1, U2AF1L4, U2AF2, U2SURP, U2SURP-AS1, U47924.2, U62631.1, U7, UACA, UAP1, UAP1L1,
UBA1, UBA2, UBA3, UBA5, UBA52, UBA6, UBA6-DT, UBA7, UBAC1, UBAC2, UBAC2-AS1, UBALD1, UBALD2, UBAP1, UBAP1L, UBAP2, UBAP2L, UBASH3B, UBB, UBC, UBE2A, UBE2B, UBE2C, UBE2D1, UBE2D2,
UBE2D3, UBE2D4, UBE2E1, UBE2E2, UBE2E2-DT, UBE2E3, UBE2F, UBE2F-SCLY, UBE2G1, UBE2G2, UBE2H, UBE2I, UBE2J1, UBE2J2, UBE2K, UBE2L3, UBE2L5, UBE2L6, UBE2M, UBE2N, UBE2O, UBE2Q1, UBE2Q2, UBE2Q2P1, UBE2Q2P13,
UBE2Q2P6, UBE2QL1, UBE2R2, UBE2S, UBE2T, UBE2V1, UBE2V1P4, UBE2V1P7, UBE2V2, UBE2W, UBE2Z, UBE3A, UBE3B, UBE3C, UBE3D, UBE4A, UBE4B, UBFD1, UBIAD1, UBL3, UBL4A, UBL5, UBL7, UBL7-DT, UBLCP1,
UBN1, UBN2, UBOX5, UBP1, UBQLN1, UBQLN1-AS1, UBQLN2, UBQLN4, UBR1, UBR2, UBR3, UBR4, UBR5, UBR7, UBTD1, UBTD2, UBTF, UBXN1, UBXN10, UBXN10-AS1, UBXN11, UBXN2A, UBXN2B, UBXN4, UBXN6,
UBXN7, UBXN8, UCHL1, UCHL1-DT, UCHL3, UCHL5, UCK1, UCK2, UCKL1, UCN, UCN3, UCP2, UEVLD, UFC1, UFD1, UFD1-AS1, UFL1, UFSP2, UGCG, UGDH, UGDH-AS1, UGGT1, UGGT2, UGP2, UGT3A2,
UGT8, UHMK1, UHRF1, UHRF2, UIMC1, ULBP2, ULK2, ULK3, ULK4, UMAD1, UMODL1, UMPS, UNC119, UNC119B, UNC13D, UNC45A, UNC50, UNC5A, UNC5B, UNC5C, UNC5CL, UNC79, UNC80, UNC93B1, UNG,
UNK, UNKL, UNKL-AS1, UPF1, UPF2, UPF3A, UPK2, UPK3A, UPP1, UPP2, UPRT, UQCC1, UQCC2, UQCC3, UQCC4, UQCC5, UQCC6, UQCR11, UQCRB, UQCRB-AS1, UQCRC1, UQCRC2, UQCRFS1-DT, UQCRH, UQCRQ,
URB1, URGCP, URGCP-MRPS24, URM1, UROD, UROS, USB1, USE1, USF1, USF2, USF3, USH1G, USHBP1, USO1, USP1, USP11, USP12, USP13, USP14, USP15, USP16, USP19, USP2, USP2-AS1, USP22,
USP24, USP25, USP27X, USP27X-DT, USP28, USP3, USP3-AS1, USP30, USP31, USP32, USP33, USP34, USP34-DT, USP35, USP36, USP37, USP38, USP38-DT, USP39, USP4, USP40, USP41P, USP42, USP43, USP44,
USP45, USP46, USP46-DT, USP47, USP48, USP49, USP5, USP51, USP53, USP54, USP6NL, USP6NL-AS1, USP7, USP7-AS1, USP8, USP9X, USPL1, UST, UTP11, UTP14A, UTP15, UTP18, UTP20, UTP23, UTP25,
UTP3, UTP4, UTP6, UTRN, UTS2B, UVRAG, UVSSA, UXS1, UXT, VAC14, VAMP1, VAMP2, VAMP3, VAMP4, VAMP5, VAMP7, VAMP8, VANGL2, VAPA, VARS1, VARS2, VASH2, VASP, VAT1, Vault-3,
VAV1, VAV2, VAV3, VAV3-AS1, VBP1, VCAM1, VCAN, VCF2, VCL, VCP, VCPIP1, VCPKMT, VDAC1, VDAC1P9, VDAC2, VDAC3, VDR, VEGFA, VEGFB, VEGFC, VENTX, VEPH1, VEZF1, VEZT, VGF,
VGLL2, VGLL4, VHL, VILL, VIM, VIM-AS1, VIPAS39, VIPR1, VIRMA, VIRMA-DT, VKORC1, VKORC1L1, VLDLR, VLDLR-AS1, VMA12, VMA21, VMA22, VMAC, VMP1, VN1R38P, VN1R40P, VNN2, VOPP1, VPS11, VPS13A-AS1,
VPS13B, VPS13B-DT, VPS13C, VPS13D, VPS16, VPS18, VPS25, VPS26A, VPS26B, VPS26BP1, VPS26C, VPS28, VPS29, VPS33A, VPS33B, VPS33B-DT, VPS35, VPS35L, VPS36, VPS37A, VPS37B, VPS37C, VPS37D, VPS39, VPS41,
VPS45, VPS4A, VPS4B, VPS50, VPS51, VPS52, VPS53, VPS54, VPS72, VPS8, VPS9D1, VPS9D1-AS1, VRK1, VRK2, VRK3, VRTN, VSIG1, VSIG10, VSIR, VSNL1, VSTM2A, VSTM2L, VSTM4, VTA1, VTI1A,
VTI1B, VTN, VTRNA1-1, VTRNA1-2, VTRNA1-3, VTRNA2-1, VWA3B, VWA5A, VWA5B2, VWA7, VWA8, VWA8-AS1, VWC2L, VWCE, VWDE, VXN, WAC, WAPL, WAPL-DT, WARS1, WARS2, WARS2-AS1, WAS, WASF1, WASF2,
WASF3, WASH3P, WASHC2A, WASHC2C, WASHC2FP, WASHC3, WASHC4, WASHC5, WASL, WASL-DT, WBP1, WBP11, WBP11P1, WBP1LP1, WBP2, WBP2NL, WBP4, WDCP, WDFY1, WDFY2, WDFY3, WDFY3-AS2, WDFY4, WDHD1, WDPCP,
WDR1, WDR11, WDR11-DT, WDR12, WDR13, WDR17, WDR18, WDR19, WDR20, WDR24, WDR25, WDR26, WDR27, WDR3, WDR31, WDR33, WDR35, WDR35-DT, WDR36, WDR37, WDR38, WDR4, WDR41, WDR43, WDR45,
WDR45B, WDR47, WDR48, WDR5, WDR53, WDR54, WDR55, WDR59, WDR5B, WDR5B-DT, WDR6, WDR64, WDR7, WDR70, WDR73, WDR74, WDR75, WDR76, WDR77, WDR81, WDR82, WDR83, WDR83OS, WDR86-AS1, WDR87,
WDR89, WDR90, WDR91, WDR93, WDSUB1, WDTC1, WEE1, WEE2-AS1, WFDC2, WFDC21P, WFDC3, WFS1, WHAMM, WHR1, WHRN, WHSC1L2P, WIF1, WIPF1, WIPF2, WIPF3, WIPI1, WIPI2, WIZ, WLS, WNK1,
WNK2, WNK3, WNT1, WNT10A, WNT10B, WNT11, WNT16, WNT2B, WNT5A, WNT5A-AS1, WNT5B, WNT7A, WRAP53, WRAP73, WRN, WRNIP1, WSB1, WSB2, WSCD1, WSCD2, WTAP, WTAPP1, WWC1, WWC2, WWC3,
WWOX, WWP1, WWP1-AS1, WWP2, WWTR1, WWTR1-AS1, XAB2, XAF1, XBP1, XCL2, XCR1, XDH, XIAP, XKR4-AS1, XKR6, XKR9, XKRX, XNDC1N, XPA, XPC, XPNPEP1, XPNPEP3, XPO1, XPO5, XPO6,
XPO7, XPOT, XPOTP1, XPR1, XRCC1, XRCC2, XRCC3, XRCC4, XRCC5, XRCC6, XRN1, XRN2, XRRA1, XTBD1, XXYLT1, XXYLT1-AS2, XYLB, XYLT1, XYLT2, YAE1, YAE1-DT, YAF2, YAP1, YAP1-DT, YARS1,
YARS2, YBEY, YBX1, YBX3, YDJC, YEATS2, YEATS4, YES1, YIF1A, YIF1B, YIPF1, YIPF2, YIPF3, YIPF4, YIPF5, YIPF6, YIPF7, YJU2, YJU2B, YKT6, YLPM1, YME1L1, YOD1, YPEL2, YPEL3,
YPEL3-DT, YPEL5, YTHDC1, YTHDC2, YTHDF1, YTHDF2, YTHDF3, YWHAB, YWHAE, YWHAEP7, YWHAG, YWHAH, YWHAQ, YWHAZ, YY1, YY1AP1, Y_RNA, Z82214.1, Z82244.2, Z83839.2, Z83851.2, Z93241.1, Z93930.2, Z94721.1, Z95114.4,
Z97198.1, Z97653.1, Z98749.1, Z98752.4, Z99572.1, Z99758.1, Z99774.1, Z99943.1, ZACN, ZAR1L, ZBBX, ZBED11, ZBED2, ZBED3, ZBED3-AS1, ZBED4, ZBED5, ZBED5-AS1, ZBED6, ZBED8, ZBED8L, ZBP1, ZBTB1, ZBTB10, ZBTB11,
ZBTB11-AS1, ZBTB12, ZBTB14, ZBTB16, ZBTB17, ZBTB18, ZBTB20, ZBTB20-AS4, ZBTB21, ZBTB22, ZBTB24, ZBTB25, ZBTB26, ZBTB3, ZBTB32, ZBTB33, ZBTB34, ZBTB35, ZBTB37, ZBTB38, ZBTB39, ZBTB4, ZBTB40, ZBTB41, ZBTB42,
ZBTB43, ZBTB44, ZBTB44-DT, ZBTB45, ZBTB47, ZBTB48, ZBTB49, ZBTB5, ZBTB6, ZBTB7A, ZBTB7B, ZBTB7C, ZBTB8A, ZBTB9, ZC2HC1A, ZC2HC1C, ZC3H10, ZC3H11A, ZC3H12A, ZC3H12C, ZC3H12D, ZC3H13, ZC3H14, ZC3H15, ZC3H18,
ZC3H3, ZC3H4, ZC3H6, ZC3H7A, ZC3H7B, ZC3H8, ZC3HAV1, ZC3HC1, ZC4H2, ZCCHC10, ZCCHC12, ZCCHC14, ZCCHC17, ZCCHC18, ZCCHC2, ZCCHC24, ZCCHC4, ZCCHC7, ZCCHC8, ZCCHC9, ZCRB1, ZCWPW1, ZCWPW2, ZDBF2, ZDHHC1,
ZDHHC12, ZDHHC13, ZDHHC14, ZDHHC15, ZDHHC16, ZDHHC17, ZDHHC18, ZDHHC2, ZDHHC20, ZDHHC20P1, ZDHHC21, ZDHHC23, ZDHHC24, ZDHHC3, ZDHHC4, ZDHHC5, ZDHHC6, ZDHHC7, ZDHHC8, ZDHHC8BP, ZDHHC9, ZEB1, ZEB1-AS1, ZEB2, ZEB2-AS1,
ZEB2P1, ZER1, ZFAND1, ZFAND2A, ZFAND2A-DT, ZFAND2B, ZFAND3, ZFAND3-DT, ZFAND4, ZFAND5, ZFAND6, ZFAS1, ZFAT, ZFC3H1, ZFHX2, ZFHX3-AS1, ZFP1, ZFP14, ZFP28, ZFP28-DT, ZFP3, ZFP3-DT, ZFP30, ZFP36, ZFP36L1,
ZFP36L2, ZFP37, ZFP41, ZFP57, ZFP62, ZFP64, ZFP69, ZFP69B, ZFP82, ZFP90, ZFP91, ZFPL1, ZFPM1, ZFPM2, ZFR, ZFTA, ZFTRAF1, ZFX, ZFX-AS1, ZFYVE1, ZFYVE16, ZFYVE19, ZFYVE21, ZFYVE26, ZFYVE27,
ZFYVE28, ZFYVE9, ZGPAT, ZGRF1, ZHX1, ZHX1-C8orf76, ZHX2, ZHX3, ZIC2, ZIC5, ZIK1, ZKSCAN1, ZKSCAN2, ZKSCAN2-DT, ZKSCAN3, ZKSCAN4, ZKSCAN5, ZKSCAN7, ZKSCAN8, ZMAT1, ZMAT2, ZMAT3, ZMIZ1, ZMIZ1-AS1, ZMIZ2,
ZMPSTE24, ZMYM1, ZMYM2, ZMYM3, ZMYM4, ZMYM5, ZMYM6, ZMYND10, ZMYND11, ZMYND12, ZMYND15, ZMYND19, ZMYND8, ZNF10, ZNF100, ZNF101, ZNF106, ZNF107, ZNF12, ZNF121, ZNF124, ZNF132, ZNF133, ZNF134, ZNF136,
ZNF138, ZNF14, ZNF140, ZNF141, ZNF142, ZNF143, ZNF143-AS1, ZNF146, ZNF148, ZNF154, ZNF155, ZNF16, ZNF160, ZNF165, ZNF169, ZNF17, ZNF174, ZNF175, ZNF18, ZNF180, ZNF181, ZNF182, ZNF184, ZNF185, ZNF189,
ZNF19, ZNF195, ZNF2, ZNF20, ZNF200, ZNF202, ZNF205, ZNF207, ZNF211, ZNF212, ZNF213, ZNF213-AS1, ZNF214, ZNF215, ZNF217, ZNF219, ZNF22-AS1, ZNF221, ZNF222, ZNF223, ZNF224, ZNF225, ZNF225-AS1, ZNF226, ZNF227,
ZNF23, ZNF230, ZNF230-DT, ZNF232, ZNF232-AS1, ZNF233, ZNF234, ZNF235, ZNF236, ZNF236-DT, ZNF24, ZNF248, ZNF25, ZNF25-DT, ZNF250, ZNF251, ZNF252P, ZNF253, ZNF254, ZNF256, ZNF257, ZNF26, ZNF260, ZNF263, ZNF264,
ZNF266, ZNF267, ZNF268, ZNF271P, ZNF273, ZNF274, ZNF276, ZNF277, ZNF28, ZNF280A, ZNF280B, ZNF280C, ZNF280D, ZNF281, ZNF282, ZNF283, ZNF284, ZNF285, ZNF286A, ZNF286B, ZNF292, ZNF295-AS1, ZNF296, ZNF3, ZNF30,
ZNF300, ZNF302, ZNF304, ZNF311, ZNF317, ZNF318, ZNF319, ZNF32, ZNF320, ZNF321P, ZNF322, ZNF324, ZNF324B, ZNF326, ZNF329, ZNF331, ZNF333, ZNF334, ZNF335, ZNF337, ZNF337-AS1, ZNF33A, ZNF33B, ZNF34, ZNF341,
ZNF341-AS1, ZNF343, ZNF345, ZNF346, ZNF35, ZNF350, ZNF354A, ZNF354B, ZNF354C, ZNF358, ZNF362, ZNF365, ZNF366, ZNF367, ZNF37A, ZNF37BP, ZNF383, ZNF384, ZNF385A, ZNF385B, ZNF385D-AS2, ZNF391, ZNF394, ZNF395, ZNF396,
ZNF397, ZNF398, ZNF407, ZNF407-AS1, ZNF408, ZNF41, ZNF410, ZNF414, ZNF416, ZNF417, ZNF418, ZNF419, ZNF420, ZNF423, ZNF425, ZNF426, ZNF426-DT, ZNF428, ZNF429, ZNF43, ZNF430, ZNF431, ZNF432, ZNF433, ZNF433-AS1,
ZNF436, ZNF436-AS1, ZNF438, ZNF439, ZNF44, ZNF440, ZNF442, ZNF443, ZNF444, ZNF445, ZNF446, ZNF449, ZNF45, ZNF451, ZNF460, ZNF460-AS1, ZNF461, ZNF462, ZNF467, ZNF468, ZNF473, ZNF473CR, ZNF474-AS1, ZNF475, ZNF48,
ZNF480, ZNF484, ZNF485, ZNF486, ZNF487, ZNF488, ZNF490, ZNF491, ZNF492, ZNF493, ZNF496, ZNF497, ZNF500, ZNF501, ZNF502, ZNF503, ZNF503-AS1, ZNF503-AS2, ZNF507, ZNF510, ZNF511, ZNF511-PRAP1, ZNF512, ZNF512B, ZNF513,
ZNF514, ZNF516, ZNF516-AS1, ZNF517, ZNF518A, ZNF518B, ZNF519, ZNF521, ZNF524, ZNF525, ZNF527, ZNF528, ZNF528-AS1, ZNF530, ZNF532, ZNF536, ZNF540, ZNF542P, ZNF543, ZNF544, ZNF546, ZNF547, ZNF548, ZNF549, ZNF550,
ZNF551, ZNF552, ZNF554, ZNF555, ZNF557, ZNF558, ZNF559, ZNF559-ZNF177, ZNF561, ZNF561-AS1, ZNF562, ZNF563, ZNF564, ZNF565, ZNF566, ZNF566-AS1, ZNF567, ZNF568, ZNF569, ZNF56P, ZNF57, ZNF570, ZNF571, ZNF571-AS1, ZNF572,
ZNF573, ZNF574, ZNF575, ZNF576, ZNF577, ZNF578, ZNF579, ZNF580, ZNF581, ZNF582, ZNF582-DT, ZNF583, ZNF584, ZNF585A, ZNF585B, ZNF586, ZNF587, ZNF587B, ZNF589, ZNF592, ZNF593, ZNF594, ZNF594-DT, ZNF596, ZNF597,
ZNF598, ZNF599, ZNF600, ZNF605, ZNF606, ZNF606-AS1, ZNF607, ZNF608, ZNF609, ZNF610, ZNF611, ZNF613, ZNF614, ZNF615, ZNF616, ZNF618, ZNF619, ZNF620, ZNF621, ZNF622, ZNF623, ZNF624, ZNF625, ZNF627, ZNF628,
ZNF629, ZNF630, ZNF638, ZNF639, ZNF641, ZNF644, ZNF646, ZNF649, ZNF649-AS1, ZNF652, ZNF652-AS1, ZNF653, ZNF654, ZNF655, ZNF658, ZNF66, ZNF660, ZNF662, ZNF664, ZNF668, ZNF669, ZNF670, ZNF670-ZNF695, ZNF671, ZNF672,
ZNF674, ZNF674-AS1, ZNF675, ZNF678, ZNF680, ZNF682, ZNF683, ZNF684, ZNF687, ZNF687-AS1, ZNF688, ZNF689, ZNF69, ZNF691, ZNF691-DT, ZNF692, ZNF692-DT, ZNF695, ZNF696, ZNF697, ZNF699, ZNF7, ZNF70, ZNF700, ZNF701,
ZNF703, ZNF704, ZNF706, ZNF708, ZNF709, ZNF710, ZNF710-AS1, ZNF711, ZNF713, ZNF714, ZNF717, ZNF718, ZNF721, ZNF724, ZNF726, ZNF736, ZNF737, ZNF74, ZNF740, ZNF746, ZNF747, ZNF747-DT, ZNF749, ZNF75A, ZNF75D,
ZNF76, ZNF761, ZNF763, ZNF764, ZNF765, ZNF767P, ZNF768, ZNF77, ZNF770, ZNF771, ZNF772, ZNF773, ZNF774, ZNF775, ZNF776, ZNF777, ZNF778, ZNF778-DT, ZNF780A, ZNF780B, ZNF781, ZNF782, ZNF783, ZNF785, ZNF786,
ZNF787, ZNF789, ZNF79, ZNF790, ZNF790-AS1, ZNF791, ZNF792, ZNF793, ZNF793-AS1, ZNF799, ZNF8, ZNF8-DT, ZNF8-ERVK3-1, ZNF800, ZNF804A, ZNF805, ZNF808, ZNF81, ZNF814, ZNF816, ZNF816-ZNF321P, ZNF818P, ZNF821, ZNF827, ZNF829,
ZNF83, ZNF830, ZNF833P, ZNF836, ZNF837, ZNF839, ZNF84, ZNF84-DT, ZNF841, ZNF843, ZNF845, ZNF85, ZNF850, ZNF850-DT, ZNF852, ZNF860, ZNF861P, ZNF862, ZNF865, ZNF875, ZNF878, ZNF879, ZNF888, ZNF890P, ZNF891,
ZNF892, ZNF90, ZNF91, ZNF93, ZNF98, ZNFX1, ZNG1A, ZNG1E, ZNHIT1, ZNHIT2, ZNHIT3, ZNHIT6, ZNRD2, ZNRF1, ZNRF2, ZNRF3, ZP1, ZP3, ZPBP, ZPBP2, ZPR1, ZRANB2, ZRANB2-DT, ZRANB3, ZRSR2,
ZSCAN10, ZSCAN12, ZSCAN16, ZSCAN16-AS1, ZSCAN18, ZSCAN2, ZSCAN20, ZSCAN21, ZSCAN22, ZSCAN23, ZSCAN25, ZSCAN26, ZSCAN29, ZSCAN30, ZSCAN31, ZSCAN32, ZSCAN5A, ZSCAN5A-AS1, ZSCAN9, ZSWIM1, ZSWIM3, ZSWIM4, ZSWIM5, ZSWIM6, ZSWIM7,
ZSWIM8, ZSWIM9, ZUP1, ZW10, ZWILCH, ZWINT, ZXDC, ZYG11A, ZYG11B, ZYX, ZZEF1, ZZZ3
